Epsilon wave
Homo sapiens, Human Phenotype Ontology gene annotations

An electric signal of depolarization observed between the end of the QRS complex and the beginning of the T wave.

Identifier: HP:0034304
Parent terms: is a Abnormal EKG

Genes with this phenotype in their diseases (2):
- DSG2 (desmoglein 2): arrhythmogenic right ventricular dysplasia 10 (OMIM:610193, 3/8)
- PKP2 (plakophilin 2): arrhythmogenic right ventricular dysplasia 9 (OMIM:609040, 10/36)
